GO0086091 regulation of heart rate by cardiac conduction
Mus musculus, miEAA, miRWalk GO mature

microRNAs (13):
- mmu-miR-124-3p
- mmu-miR-149-5p
- mmu-miR-15a-5p
- mmu-miR-17-5p
- mmu-miR-181a-5p
- mmu-miR-223-3p
- mmu-miR-26a-5p
- mmu-miR-301b-3p
- mmu-miR-324-3p
- mmu-miR-34b-5p
- mmu-miR-425-5p
- mmu-miR-541-5p
- mmu-miR-9-5p
